interspecies
Homo sapiens, Harmonizome dataset GeneRIF Biological Term Annotations

Set type: biological term
Association: gene-biological term associations from literature-supported statements describing functions of genes
Measurement: association by literature curation

Genes (16):
- PGAM3P (phosphoglycerate mutase 3, pseudogene)
- PRDM9 (PR/SET domain 9)
- APLP2 (amyloid beta precursor like protein 2)
- DKK1 (dickkopf Wnt signaling pathway inhibitor 1)
- LGALS3 (galectin 3)
- F8 (coagulation factor VIII)
- RAB3B (RAB3B, member RAS oncogene family)
- CCKBR (cholecystokinin B receptor)
- APP (amyloid beta precursor protein)
- LRRK1 (leucine rich repeat kinase 1)
- SLC29A1 (solute carrier family 29 member 1 (Augustine blood group))
- F8A1 (coagulation factor VIII associated 1)
- ACACB (acetyl-CoA carboxylase beta)
- HTR3A (5-hydroxytryptamine receptor 3A)
- LRRK2 (leucine rich repeat kinase 2)
- NEUROG3 (neurogenin 3)
